# TTN (titin)

Organism: Homo sapiens
Source: KEA3, PIPs library
Content: binding partners predicted by PIPs

Interacting proteins (12):
CAMKK1, IQGAP1, TYK2, GIT2, TGFBR1, MYF5, SYK, SMAD3, SHC2, DLG1, IQGAP2, RELA
